# NR1H2

Organism: Homo sapiens
Source: miEAA, TransmiR Transcription factors precursor

microRNAs (67):
hsa-mir-1538 hsa-mir-4485 hsa-mir-555 hsa-mir-6800 hsa-mir-4761 hsa-mir-6860 hsa-mir-4512 hsa-mir-9901 hsa-mir-1910 hsa-mir-24-1 hsa-mir-6773 hsa-mir-1289-1 hsa-mir-4530 hsa-mir-6766 hsa-mir-4755 hsa-mir-6125 hsa-mir-3648-2 hsa-mir-23b hsa-mir-5692b hsa-mir-143 hsa-mir-7106 hsa-mir-1292 hsa-mir-6802 hsa-mir-9898 hsa-mir-3611
hsa-mir-12136 hsa-mir-5087 hsa-mir-6777 hsa-mir-4457 hsa-mir-4793 hsa-mir-6751 hsa-mir-6803 hsa-mir-641 hsa-mir-4646 hsa-mir-1294 hsa-mir-4756 hsa-mir-3614 hsa-mir-26b hsa-mir-4749 hsa-mir-6799 hsa-mir-6755 hsa-mir-30b hsa-mir-4750 hsa-mir-1290 hsa-mir-937 hsa-mir-4703 hsa-mir-663a hsa-mir-4684 hsa-mir-27b hsa-mir-33b
hsa-mir-6081 hsa-mir-3193 hsa-mir-6791 hsa-mir-6769a hsa-mir-4651 hsa-mir-210 hsa-mir-145 hsa-mir-4663 hsa-mir-5088 hsa-mir-4695 hsa-mir-6857 hsa-mir-1276 hsa-mir-5702 hsa-mir-6804 hsa-mir-2278 hsa-mir-4506 hsa-mir-10396a
